# NCI-H1395

Organism: Homo sapiens
Source: Harmonizome dataset COSMIC Cell Line Gene CNV Profiles
Set type: cell line
Association: gene-cell line associations by copy number variation of gene across cell lines
Measurement: copy number variation by microarray

High copy number (708):
LOC554206, RRN3P1, RRN3P3, CHP2, USP31, SNX29P1, MIR548D2, IGSF6, DCTN5, SCNN1B, UQCRC2, CACNG3, MOSMO, RBBP6, SLC7A5P2, PALB2, OTOAP1, LCMT1, NDUFAB1, ARHGAP17, POLR3E, COG7, EARS2, UBFD1, METTL9,
PRKCB, HS3ST2, EEF2K, ZKSCAN2, LOC100190986, VWA3A, TNRC6A, SMG1P1, CDR2, OTOA, MIR548AA2, GGA2, ERN2, AQP8, PDZD9, SCNN1G, PLK1, SLC5A11, OR9Q2, OR9Q1, LYRM1, ACSM2B, OR10Q1, ZP2, C16orf82,
LDAF1, DCUN1D3, ACSM1, ACSM3, ERI2, OR10W1, CRYM, THUMPD1, HS3ST4, ABCA15P, ANKS4B, DNAH3, OR9I1, LOC81691, OR1S2, OR1S1, SNORA1, MIR4436A, ANKRD36BP2, OR5AK4P, OTOR, LOC283214, DGAT2, WNT11, EMSY,
EFNA4, SLC29A2, CNIH2, SNORD15A, SNORD15B, BRMS1, LRRC32, FDPS, MRPL48, DPM3, COA4, THAP12, GBA1, TASP1, KRTCAP2, HCN3, PLEKHB1, PKLR, CD248, CLK2, OMP, SLC50A1, SCAMP3, B3GNT6, UVRAG,
RPS3, SERPINH1, ACER3, KLC2, TMEM151A, MIR92B, RIN1, MTX1, PAAF1, ENTREP3, B3GNT1, EFNA3, YIF1A, MUC1, RAB1B, RUSC1-AS1, TRIM46, CAPN5, THBS3, RAB6A, NPAS4, EFNA1, PACS1, MAP6, ADAM15,
KLHL35, MOGAT2, NEU3, FAM168A, UCP3, PMVK, TSKU, PPME1, LOC100505666, BBS1, TPBGL, CCS, UCP2, DCST2, DCST1, CKS1B, PBXIP1, SHC1, RBM14, ARRB1, MYO7A, CCDC87, GUCY2EP, DNAJB13, ZBTB7B,
CTSF, PYGO2, GDPD5, ZDHHC24, ACTN3, FLAD1, MIR326, PELI3, MIR4258, RELT, LENEP, MRPL11, SPTBN2, DPP3, ATG16L2, MIR139, OR2AT4, MIR4692, ARAP1, P2RY2, STARD10, SLCO2B1, P2RY6, P4HA3, ARHGEF17,
PDE2A, RBM14-RBM4, RBM4, RBM4B, INPPL1, RCE1, PC, GDPD4, FCHSD2, RHOD, SYT12, ALDH3B1, XRRA1, PGM2L1, TCIRG1, C11orf86, TOP6BL, MIR4691, PHOX2A, NDUFS8, LRFN4, TENM4, SPCS2, SSH3, CRMA,
KCTD21, FOLR2, RAD9A, FOLR1, FOLR3, PAK1, NDUFC2-KCTD14, USP35, KCNN3, ANKRD13D, TBC1D10C, DEFB108B, MIR1-1HG, H3C13, CHKA, C11orf24, FCGR1A, UBE2Q1, THRSP, FAM86C1P, MIR133A2, POLD4, LOC100130987, ALG8, MIR1-1,
SHE, CLCF1, H2BC18, GRK2, PPP1CA, CLPB, ALDH3B2, ALG1L9P, ADAR, NDUFC2, NARS2, UNC93B1, CHRNB2, KCTD14, KCNE3, CRCT1, KDM2A, ADRM1, OSBPL2, RSF1, CORO1B, NUDT8, RBBP8NL, LIPT2, ACY3,
KMT5B, AIP, AQP11, CLNS1A, CABLES2, CDK2AP2, GPR152, IL6R, CABP4, DOC2GP, AAMDC, TMEM134, RPS21, LCE5A, LAMA5, CARNS1, RPS6KB2, CRNN, GATA5, ANAPC15, TBX10, POLD3, GAB2, PTPRCAP, PITPNM1,
CABP2, LAMTOR1, MIR4758, HAX1, NDUFV1, LRTOMT, LRP5, LCE3A, LCE6A, LCE1F, NUMA1, LCE3E, TFAP2C, ATP8B2, LOC100129216, S100A10, AQP10, MIR3165, FLG, FLG2, RNF121, LOC100133315, S100A11, IL18BP, NDUFV1-DT,
GSTP1, LCE3D, THEM4, LCE2C, RIIAD1, LCE1B, LCE1C, THEM5, LCE4A, TCHHL1, SMCP, CELF3, LCE2D, LCE2A, HYDIN2, KPLCE, MRPL9, SPRR3, IVL, LCE1A, TCHH, TPM3, LCE2B, CFAP141, RORC,
SPRR1A, SNX27, LOC728989, SPRR1B, LINGO4, NBPF12, KPRP, UBAP2L, OAZ3, SPRR2D, C2CD4D, MIR190B, LTAP1, LOC100132111, RPTN, TDRKH, NBPF10, H2BC21, H2AC21, H2AC20, RAB13, NUP210L, OTUD7B, HRNR, CREB3L4,
MTMR11, PRKAB2, SV2A, SPRR2B, PRR9, SPRR2E, RPS27, JTB, SPRR2C, SPRR4, LORICRIN, LELP1, SPRR2G, NBPF13P, SF3B4, SLC27A3, CRTC2, DENND4B, INTS3, SLC39A1, GATAD2B, BOLA1, SPRR2F, S100A7A, SPRR2A,
S100A7P3, S100A13, S100A12, S100A14, S100A16, NPR1, SNAPIN, PGLYRP4, PGLYRP3, KRTAP5-11, ILF2, SNORA58, S100A6, CHTOP, S100A9, S100A8, S100A5, S100A2, S100A4, S100A7, S100A3, S100A1, CGN, MIR554, PLEKHO1,
GAL, ANP32E, TUFT1, CA14, KRTAP5-10, VPS45, APH1A, C1orf54, TNFAIP8L2-SCNM1, TIPE2, SCNM1, PRPF3, LYSMD1, MRPS21, RFX5, SELENBP1, TESMIN, PI4KB, GABPB2, PIP5K1A, CDC42SE1, SEMA6C, TMOD4, ZNF687, SETDB1,
C1orf56, VPS72, CPT1A, PSMD4, POGZ, CERS2, MLLT11, PSMB4, MINDY1, PRUNE1, ANXA9, BNIPL, PTK2, ARNT, RPRD2, HORMAD1, FALEC, GOLPH3L, CTSK, TARS2, CTSS, ECM1, IGHMBP2, ENSA, MRPL21,
ADAMTSL4, MCL1, MIR4257, MRGPRD, MRGPRF, KHDRBS3, LRRC14B, NSUN2, SRD5A1, PLEKHG4B, IRX2, SLC12A7, IRX4, UBE2QL1, CCDC127, LOC100506688, EXOC3-AS1, NKD2, MIR4457, MIR4635, CLPTM1L, IRX2-DT, AHRR, PDCD6, SDHA,
EXOC3, LOC100996325, LINC02145, NDUFS6, MRPL36, TRIP13, CEP72, MED10, TPCN2, TPPP, SLC9A3, SLC9A3-OT1, SLC6A19, MIR4456, MIR4277, MIR4454, CFAP90, IRX1, SLC6A18, SLC6A3, ADAMTS16, SDHAP3, TERT, LPCAT1, LOC728613,
ROPN1L-AS1, MARCHF6, ROPN1L, MTRR, ATPSCKMT, ZDHHC11, CCT5, ANKRD33B, CCN3, FASTKD3, CMBL, DAP, MIR4458, TARS1, DROSHA, C5orf22, MIR4636, LOC729506, BASP1-AS1, MARCHF11, SNORD123, TTC33, SUB1, CARD6, NPR3,
SEMA5A, TAS2R1, BASP1, SNORD72, PRKAA1, RPL37, RETREG1, LOC100506548, RXFP3, ZNF622, LOC340113, PTGER4, AMACR, SLC45A2, MYO10, LOC401177, MROH2B, C7, C1QTNF3, PLCXD3, SLC1A3, WDR70, IL7R, NUP155, FYB1,
C6, SPEF2, MIR3650, LIFR, RICTOR, MIR4637, LOC100130744, GDNF-AS1, C9, DAB2, DNAH5, GDNF, ANKH, OTULINL, CPLANE1, EGFLAM-AS2, EGFLAM-AS4, EGFLAM, LOC648987, LOC646719, RIMOC1, CAPSL, LOC100132356, LOC153684, CCL28,
ANXA2R, OXCT1, GHR, NIPBL, HMGCS1, TRIO, ZBTB35, FBXO4, OSMR, LOC100506639, FBXL7, RANBP3L, MIR580, PAIP1, C5orf34, SELENOP, LMBRD2, TMEM267, MRPS30, UGT3A1, SKP2, UGT3A2, CCDC152, AGXT2, DNAJC21,
RAD1, FGF10, BRIX1, RAI14, HCN1, PRLR, TTC23L, NNT, MYEOV, LOC340107, FGF19, CCND1, LTO1, OR4C46, OR4A5, TRIM48, OR5M11, OR8U3, OR5AR1, OR5M1, OR5M3, OR5M9, OR5M8, OR8J1, OR5M10,
OR8K1, OR5AP2, OR8H1, OR8K3, OR5T1, OR5T3, OR5T2, OR4C11, TRIM51HP, OR7E5P, OR4A16, OR9G9, OR5I1, OR5W2, OR4A15, TRIM51, OR9G4, OR5L2, OR5D18, OR5F1, OR5D16, OR5D14, OR5D13, OR5L1, OR10AG1,
OR8U8, OR5J2, OR4C16, OR8K5, OR8H3, OR5AS1, OR8J3, FAM181B, OR8I2, OR8H2, HYDIN, OR4C15, GBA1LP, PRCP, MACROD2, RAB30, SNORA70E, C2CD3, MIR5579, MIR708, MIR4696, RNF169, CHRDL2, TDRD10, FAM86C2P,
LCE1E, H3C14, LCE1D, H4C14, H2BC20P, H2AC19, PPP6R3, INTS4, LINC02912, MIR4278, TENT4A, LOC442132, BRD9, ADCY2, ZFR, MIR4279, MTMR12, ADAMTS12, LOC285692, GOLPH3, PDZD2, CTNND2, LSP1P3, CDH6, PRDM9,
CDH10, CDH9, PMCHL1, CDH18, CDH12, GUSBP1, MIR1204, PVT1

Low copy number (2):
CFHR3 CFHR1
